GO term: mRNA 3'-UTR binding
Organism: Drosophila melanogaster
Source: Gene Ontology annotations
Aspect: molecular function
Evidence codes: IBA biological aspect of ancestor; IDA direct assay; IEA electronic annotation; IMP mutant phenotype; IPI physical interaction; ISS sequence or structural similarity; TAS traceable author statement
Binding to a 3' untranslated region of an mRNA molecule.
Identifier: GO:0003730
Synonyms: mRNA 3' UTR binding
Parent terms: is a mRNA binding
Child terms with annotated genes: mRNA 3'-UTR AU-rich region binding (11)

Genes annotated directly (114):
- mir-12 (mir-12 stem loop): enables, IDA (has input rt; part of miRNA-mediated post-transcriptional gene silencing) PMID:15738385; IDA (has input smo; part of miRNA-mediated post-transcriptional gene silencing; has input cos; part of miRNA-mediated post-transcriptional gene silencing; has input fu) PMID:18493062; IDA (has input CG5281; part of miRNA-mediated gene silencing by mRNA destabilization; has input Muc91C; part of miRNA-mediated gene silencing by mRNA destabilization; has input CG10011) PMID:19029310; IDA (has input CG10011; part of miRNA-mediated post-transcriptional gene silencing) PMID:27223464
- Dp1 (Dodeca-satellite-binding protein 1): enables, IDA PMID:17890223
- mir-283 (mir-283 stem loop): enables, IDA (has input smo; part of miRNA-mediated post-transcriptional gene silencing; has input cos; part of miRNA-mediated post-transcriptional gene silencing) PMID:18493062; IDA (has input p53; part of miRNA-mediated post-transcriptional gene silencing) PMID:25017064
- brat (brain tumor): enables, IMP (part of negative regulation of translation; has input dpn; part of negative regulation of translation; has input zld) PMID:29191977
- mir-34 (mir-34 stem loop): enables, IDA (has input Su(z)12; part of miRNA-mediated post-transcriptional gene silencing) PMID:15738385; IDA (has input Eip74EF; part of miRNA-mediated post-transcriptional gene silencing) PMID:15943864; IDA (has input Eip74EF; part of miRNA-mediated post-transcriptional gene silencing) PMID:22343898; IDA (has input dlg1; has input Eip75B) PMID:27893816
- mir-306 (mir-306 stem loop): enables, IDA (has input ab; part of miRNA-mediated post-transcriptional gene silencing) PMID:31112748
- mir-210 (mir-210 stem loop): enables, IDA (has input SoxN; part of miRNA-mediated post-transcriptional gene silencing; has input mnd; part of miRNA-mediated post-transcriptional gene silencing) PMID:30011269; IMP (has input Fas2; part of miRNA-mediated post-transcriptional gene silencing) PMID:31356596
- mir-314 (mir-314 stem loop): enables, IDA (has input Blm; part of miRNA-mediated post-transcriptional gene silencing) PMID:26590872
- Hrb27C (Heterogeneous nuclear ribonucleoprotein at 27C): enables, TAS PMID:11700288; IDA PMID:17890223; IBA
- mir-10404-5 (mir-10404-5 stem loop): enables, IDA (has input dap; part of miRNA-mediated post-transcriptional gene silencing) PMID:32179474
- mir-10404-3 (mir-10404-3 stem loop): enables, IDA (has input dap; part of miRNA-mediated post-transcriptional gene silencing) PMID:32179474
- apt (apontic): enables, IDA PMID:10021333
- bsf (bicoid stability factor): enables, IDA PMID:11313472; IDA (has input osk; part of positive regulation of translation) PMID:26433064; IBA
- mir-313 (mir-313 stem loop): enables, IDA (has input Khc-73; part of miRNA-mediated post-transcriptional gene silencing) PMID:21145002; IDA (has input pan; part of miRNA-mediated post-transcriptional gene silencing; part of negative regulation of canonical Wnt signaling pathway; has input arm; part of miRNA-mediated post-transcriptional gene silencing) PMID:23821034; IDA (has input Dg; part of miRNA-mediated post-transcriptional gene silencing) PMID:25232965; IDA (has input esg; part of miRNA-mediated post-transcriptional gene silencing) PMID:26222315; 3 more
- mir-959 (mir-959 stem loop): enables, IDA (has input tub; part of miRNA-mediated post-transcriptional gene silencing) PMID:33477373
- mir-13b-1 (mir-13b-1 stem loop): enables, IDA (has input rpr; part of miRNA-mediated post-transcriptional gene silencing; has input grim; part of miRNA-mediated post-transcriptional gene silencing; has input skl) PMID:15989958
- lin-28 (lin-28): enables, IDA (has input upd1; part of 3'-UTR-mediated mRNA stabilization; part of positive regulation of receptor signaling pathway via JAK-STAT) PMID:30713156
- mir-11 (mir-11 stem loop): enables, IDA (has input BobA; part of miRNA-mediated post-transcriptional gene silencing; has input E(spl)malpha-BFM; part of miRNA-mediated post-transcriptional gene silencing; has input E(spl)mdelta-HLH) PMID:15833912; IDA (has input rpr; part of miRNA-mediated post-transcriptional gene silencing; has input grim; part of miRNA-mediated post-transcriptional gene silencing; has input skl) PMID:15989958
- mir-932 (mir-932 stem loop): enables, IDA (has input boi; part of miRNA-mediated post-transcriptional gene silencing) PMID:23453925; IDA (has input Nlg2; part of miRNA-mediated post-transcriptional gene silencing) PMID:26844630
- Syp (Syncrip): enables, IDA (has input CycB; part of mRNA stabilization; has input CG3565; has input CG3581) PMID:37882771
- mir-981 (mir-981 stem loop): enables, IDA (has input DptA; part of miRNA-mediated post-transcriptional gene silencing) PMID:28069431
- mir-998 (mir-998 stem loop): enables, IDA (has input Cbl; part of miRNA-mediated post-transcriptional gene silencing) PMID:25058496
- Tis11 (Tis11 zinc finger protein): enables, IDA PMID:22553461
- mir-278 (mir-278 stem loop): enables, IDA (has input ex; part of miRNA-mediated post-transcriptional gene silencing) PMID:16481470; IDA (has input ex; part of miRNA-mediated post-transcriptional gene silencing) PMID:17592038; IDA (has input dap; part of miRNA-mediated post-transcriptional gene silencing) PMID:19336466
- mir-304 (mir-304 stem loop): enables, IDA (has input mbl) PMID:27805016
- Sxl (Sex lethal): enables, IDA (has input msl-2) PMID:10545124; IDA PMID:12769862; IDA (has input msl-2) PMID:14532129; IDA (part of negative regulation of translation; has input msl-2; directly positively regulates mRNA 3'-UTR binding) PMID:14532129; 6 more
- mir-375 (mir-375 stem loop): enables, IDA (has input tim; part of miRNA-mediated post-transcriptional gene silencing) PMID:33078445
- mir-92b (mir-92b stem loop): enables, IDA (has input CrebA; part of miRNA-mediated post-transcriptional gene silencing; has input ttk; part of miRNA-mediated post-transcriptional gene silencing) PMID:15943864; IDA (has input Mef2; part of miRNA-mediated post-transcriptional gene silencing) PMID:22899845; IDA (has input sha; part of miRNA-mediated post-transcriptional gene silencing; has input ck; part of miRNA-mediated post-transcriptional gene silencing; has input frtz) PMID:23051640; IDA (has input jigr1; part of miRNA-mediated post-transcriptional gene silencing) PMID:26000445
- mir-276b (mir-276b stem loop): enables, IDA (has input tim; part of miRNA-mediated post-transcriptional gene silencing; has input NPFR; part of miRNA-mediated post-transcriptional gene silencing; has input Dop1R1) PMID:33131172
- mir-10404-4 (mir-10404-4 stem loop): enables, IDA (has input dap; part of miRNA-mediated post-transcriptional gene silencing) PMID:32179474
- mir-219 (mir-219 stem loop): enables, IDA (has input p53; part of miRNA-mediated post-transcriptional gene silencing) PMID:25017064; IDA (has input Fmr1; part of miRNA-mediated post-transcriptional gene silencing) PMID:30528775
- mir-iab-4 (mir-iab-4 stem loop): enables, IDA (has input Ubx; part of miRNA-mediated post-transcriptional gene silencing) PMID:16357215; IDA (has input Ubx; part of miRNA-mediated post-transcriptional gene silencing) PMID:18172163
- rump (rumpelstiltskin): enables, TAS PMID:11700288; IDA PMID:18234721; IDA PMID:21752933
- mir-6-1 (mir-6-1 stem loop): enables, IDA (has input skl; part of miRNA-mediated post-transcriptional gene silencing) PMID:15723116; IDA (has input rpr; part of miRNA-mediated post-transcriptional gene silencing; has input hid; part of miRNA-mediated post-transcriptional gene silencing; has input skl) PMID:15989958
- mir-315 (mir-315 stem loop): enables, IDA (has input Axn; part of miRNA-mediated post-transcriptional gene silencing; has input Notum; part of miRNA-mediated post-transcriptional gene silencing) PMID:17989227; IDA (has input Fmr1; part of miRNA-mediated post-transcriptional gene silencing) PMID:32107003
- mir-iab-8 (mir-iab-8 stem loop): enables, IDA (has input Ubx; part of miRNA-mediated post-transcriptional gene silencing; has input abd-A; part of miRNA-mediated post-transcriptional gene silencing) PMID:18172160; IDA (has input Ubx; part of miRNA-mediated post-transcriptional gene silencing; has input abd-A; part of miRNA-mediated post-transcriptional gene silencing) PMID:18172163
- mir-133 (mir-133 stem loop): enables, IDA (has input Pde1c; part of miRNA-mediated post-transcriptional gene silencing) PMID:34335946
- mir-305 (mir-305 stem loop): enables, IDA (has input p53; part of miRNA-mediated post-transcriptional gene silencing) PMID:25017064; IDA (has input Pi3K92E; part of miRNA-mediated post-transcriptional gene silencing; has input H; part of miRNA-mediated post-transcriptional gene silencing; has input InR) PMID:25367037
- mir-6-2 (mir-6-2 stem loop): enables, IDA (has input skl; part of miRNA-mediated post-transcriptional gene silencing) PMID:15723116; IDA (has input rpr; part of miRNA-mediated post-transcriptional gene silencing; has input hid; part of miRNA-mediated post-transcriptional gene silencing; has input skl) PMID:15989958
- mir-2a-2 (mir-2a-2 stem loop): enables, IDA (has input grim; part of miRNA-mediated post-transcriptional gene silencing; has input skl; part of miRNA-mediated post-transcriptional gene silencing; has input rpr) PMID:14691535; IDA (has input E(spl)malpha-BFM; part of miRNA-mediated post-transcriptional gene silencing; has input E(spl)mdelta-HLH; part of miRNA-mediated post-transcriptional gene silencing) PMID:15833912; IDA (has input rpr; part of miRNA-mediated post-transcriptional gene silencing; has input grim; part of miRNA-mediated post-transcriptional gene silencing; has input skl) PMID:15989958; IDA (has input rpr; part of miRNA-mediated gene silencing by inhibition of translation) PMID:17507927; 1 more
- Vps36 (Vacuolar protein sorting 36): enables, IDA PMID:17268469
- orb2 (orb2): enables, IDA PMID:20547833; IDA PMID:24830287; IDA PMID:26638074; IEA; 1 more
- mir-1 (mir-1 stem loop): enables, IDA (has input tutl; part of miRNA-mediated post-transcriptional gene silencing) PMID:15738385; IDA (has input Nedd4; part of miRNA-mediated post-transcriptional gene silencing; has input CG18542; part of miRNA-mediated post-transcriptional gene silencing; has input CG31121) PMID:17592038; IDA (has input Pu; part of miRNA-mediated gene silencing by mRNA destabilization; has input par-6; part of miRNA-mediated gene silencing by mRNA destabilization) PMID:19029310; IDA (has input Nedd4) PMID:28246214
- Larp4B (La-related protein 4B): enables, ISS; IBA
- D (Dichaete): enables, IDA PMID:16894603
- Rbp4 (RNA-binding protein 4): enables, IDA (has input CycB) PMID:26443637
- mir-311 (mir-311 stem loop): enables, IDA (has input Khc-73; part of miRNA-mediated post-transcriptional gene silencing) PMID:21145002; IDA (has input sha; part of miRNA-mediated post-transcriptional gene silencing) PMID:23051640; IDA (has input pan; part of miRNA-mediated post-transcriptional gene silencing; part of negative regulation of canonical Wnt signaling pathway; has input arm; part of miRNA-mediated post-transcriptional gene silencing) PMID:23821034; IDA (has input Dg; part of miRNA-mediated post-transcriptional gene silencing) PMID:25232965; 4 more
- mir-13b-2 (mir-13b-2 stem loop): enables, IDA (has input rpr; part of miRNA-mediated post-transcriptional gene silencing; has input grim; part of miRNA-mediated post-transcriptional gene silencing; has input skl) PMID:15989958
- mir-263b (mir-263b stem loop): enables, IDA (has input Bx; part of miRNA-mediated post-transcriptional gene silencing) PMID:31426557
- smg (smaug): enables, TAS PMID:11700288; TAS PMID:12414187; TAS PMID:14659692
- sqd (squid): enables, TAS PMID:11700288; TAS PMID:9642168
- mir-13a (mir-13a stem loop): enables, IDA (has input rpr; part of miRNA-mediated post-transcriptional gene silencing; has input grim; part of miRNA-mediated post-transcriptional gene silencing; has input skl) PMID:15989958
- mir-277 (mir-277 stem loop): enables, IDA (has input vimar; part of miRNA-mediated gene silencing by inhibition of translation; has input Drep2; part of miRNA-mediated post-transcriptional gene silencing) PMID:22570635; IDA (has input mbl) PMID:27805016
- Rox8 (Rox8): enables, IDA (has input yki; part of positive regulation of hippo signaling) PMID:33203680
- mir-312 (mir-312 stem loop): enables, IDA (has input CrebA; part of miRNA-mediated post-transcriptional gene silencing; has input ttk; part of miRNA-mediated post-transcriptional gene silencing) PMID:15943864; IDA (has input Khc-73; part of miRNA-mediated post-transcriptional gene silencing) PMID:21145002; IDA (has input sha; part of miRNA-mediated post-transcriptional gene silencing; has input ck; part of miRNA-mediated post-transcriptional gene silencing; has input frtz) PMID:23051640; IDA (has input pan; part of miRNA-mediated post-transcriptional gene silencing; part of negative regulation of canonical Wnt signaling pathway; has input arm; part of miRNA-mediated post-transcriptional gene silencing) PMID:23821034; 5 more
- mir-962 (mir-962 stem loop): enables, IDA (has input dl; part of miRNA-mediated post-transcriptional gene silencing; has input Tl; part of miRNA-mediated post-transcriptional gene silencing) PMID:33477373
- mir-2c (mir-2c stem loop): enables, IDA (has input rpr; part of miRNA-mediated post-transcriptional gene silencing; has input grim; part of miRNA-mediated post-transcriptional gene silencing; has input skl) PMID:15989958
- mir-252 (mir-252 stem loop): enables, IDA (has input Abi; part of miRNA-mediated post-transcriptional gene silencing) PMID:29543534
- mir-ban (bantam): enables, IDA (has input hid; part of miRNA-mediated post-transcriptional gene silencing; has input Mad; part of miRNA-mediated post-transcriptional gene silencing) PMID:15738385; IDA (has input hid; part of miRNA-mediated gene silencing by inhibition of translation) PMID:17893677; IDA (has input mei-P26; part of miRNA-mediated post-transcriptional gene silencing) PMID:20400939; IDA (has input cic; part of miRNA-mediated post-transcriptional gene silencing) PMID:22445297; 2 more
- mir-125 (mir-125 stem loop): enables, IDA (has input Tom; part of miRNA-mediated post-transcriptional gene silencing) PMID:29361571
- mir-137 (mir-137 stem loop): enables, IDA (has input mei-P26; part of miRNA-mediated post-transcriptional gene silencing) PMID:20400939
- pum (pumilio): enables, TAS PMID:12655640; IDA PMID:15541314; IDA PMID:19403823; IDA PMID:22345517; 2 more
- mir-7 (mir-7 stem loop): enables, IDA (has input hry; part of miRNA-mediated post-transcriptional gene silencing; has input E(spl)m4-BFM; part of miRNA-mediated post-transcriptional gene silencing; has input E(spl)m3-HLH) PMID:14691535; IDA (has input E(spl)m5-HLH; part of miRNA-mediated post-transcriptional gene silencing; has input fng; part of miRNA-mediated post-transcriptional gene silencing) PMID:15738385; IDA (has input E(spl)m3-HLH; part of miRNA-mediated post-transcriptional gene silencing; has input E(spl)mgamma-HLH; part of miRNA-mediated post-transcriptional gene silencing; has input Brd) PMID:15833912; IDA (has input aop; part of miRNA-mediated post-transcriptional gene silencing) PMID:16377567; 4 more
- mir-309 (mir-309 stem loop): enables, IDA (has input dap; part of miRNA-mediated post-transcriptional gene silencing) PMID:19336466
- mir-2a-1 (mir-2a-1 stem loop): enables, IDA (has input grim; part of miRNA-mediated post-transcriptional gene silencing; has input skl; part of miRNA-mediated post-transcriptional gene silencing; has input rpr) PMID:14691535; IDA (has input E(spl)malpha-BFM; part of miRNA-mediated post-transcriptional gene silencing; has input E(spl)mdelta-HLH; part of miRNA-mediated post-transcriptional gene silencing) PMID:15833912; IDA (has input rpr; part of miRNA-mediated post-transcriptional gene silencing; has input grim; part of miRNA-mediated post-transcriptional gene silencing; has input skl) PMID:15989958; IDA (has input rpr; part of miRNA-mediated gene silencing by inhibition of translation) PMID:17507927; 1 more
- mei-P26 (meiotic P26): enables, IDA PMID:35512835
- mir-289 (mir-289 stem loop): enables, IDA (has input Lar; part of miRNA-mediated post-transcriptional gene silencing) PMID:23844193; IDA (has input CaMKII; part of miRNA-mediated post-transcriptional gene silencing) PMID:27567686
- PIP4K (Phosphatidylinositol 5-phosphate 4-kinase): enables, IDA PMID:34124142
- Unr (Upstream of N-ras): enables, IPI with msl-2 PMID:16452508; IDA (has input msl-2) PMID:18203923; IDA (has input msl-2) PMID:19941818; IDA (has input msl-2) PMID:25209665
- mir-9a (mir-9a stem loop): enables, IDA (has input Bx; part of miRNA-mediated post-transcriptional gene silencing) PMID:19162004; IDA (has input sNPF-R; part of miRNA-mediated post-transcriptional gene silencing) PMID:26138755; IDA (has input DptA; part of miRNA-mediated post-transcriptional gene silencing) PMID:28069431; IDA (has input up; part of miRNA-mediated post-transcriptional gene silencing) PMID:28866639
- mir-960 (mir-960 stem loop): enables, IDA (has input fu; part of miRNA-mediated gene silencing by inhibition of translation; has input smo; part of miRNA-mediated gene silencing by inhibition of translation; has input cos) PMID:23385085; IDA (has input Fmr1; part of miRNA-mediated post-transcriptional gene silencing) PMID:30528775; IDA (has input tub; part of miRNA-mediated post-transcriptional gene silencing) PMID:33477373
- mir-282 (mir-282 stem loop): enables, IDA (has input rut; part of miRNA-mediated post-transcriptional gene silencing) PMID:23852386
- mir-10404-1 (mir-10404-1 stem loop): enables, IDA (has input dap; part of miRNA-mediated post-transcriptional gene silencing) PMID:32179474
- pAbp (poly(A) binding protein): enables, IDA PMID:17890223; IDA PMID:21782810; IBA
- mir-310 (mir-310 stem loop): enables, IDA (has input imd; part of miRNA-mediated post-transcriptional gene silencing) PMID:15738385; IDA (has input Khc-73; part of miRNA-mediated post-transcriptional gene silencing) PMID:21145002; IDA (has input sha; part of miRNA-mediated post-transcriptional gene silencing) PMID:23051640; IDA (has input pan; part of miRNA-mediated post-transcriptional gene silencing; part of negative regulation of canonical Wnt signaling pathway; has input arm; part of miRNA-mediated post-transcriptional gene silencing) PMID:23821034; 5 more
- bam (bag of marbles): enables, IDA PMID:23122292
- vas (vasa): enables, IDA PMID:19952109
- mir-308 (mir-308 stem loop): enables, IDA (has input grim; part of miRNA-mediated post-transcriptional gene silencing; has input skl; part of miRNA-mediated post-transcriptional gene silencing) PMID:15989958; IDA (has input Myc; part of miRNA-mediated post-transcriptional gene silencing) PMID:23336071
- mir-bft (bereft): enables, IDA (has input Nach; part of miRNA-mediated post-transcriptional gene silencing; has input ppk28; part of miRNA-mediated post-transcriptional gene silencing) PMID:28017617
- mir-190 (mir-190 stem loop): enables, IDA (has input Hph; part of miRNA-mediated post-transcriptional gene silencing) PMID:27223464
- mir-87 (mir-87 stem loop): enables, IDA (has input ttk; part of miRNA-mediated post-transcriptional gene silencing) PMID:32764744
- mir-1014 (mir-1014 stem loop): enables, IDA (has input p53; part of miRNA-mediated post-transcriptional gene silencing) PMID:25017064
- mir-285 (mir-285 stem loop): enables, IDA (has input mask; part of miRNA-mediated post-transcriptional gene silencing) PMID:28265104
- mir-307a (mir-307a stem loop): enables, IDA (has input tara; part of miRNA-mediated post-transcriptional gene silencing; has input Gk2; part of miRNA-mediated post-transcriptional gene silencing) PMID:23063653
- mir-961 (mir-961 stem loop): enables, IDA (has input dl; part of miRNA-mediated post-transcriptional gene silencing) PMID:33477373
- how (held out wings): enables, IDA PMID:17507411; IDA PMID:17728343
- mir-184 (mir-184 stem loop): enables, IDA (has input nec; part of miRNA-mediated post-transcriptional gene silencing; has input CG5704; part of miRNA-mediated post-transcriptional gene silencing) PMID:17592038; IDA (has input pck; part of miRNA-mediated gene silencing by inhibition of translation; has input ttk; part of miRNA-mediated gene silencing by inhibition of translation; has input sinu) PMID:17893677; IDA (has input cad; part of miRNA-mediated post-transcriptional gene silencing; has input Gli; part of miRNA-mediated post-transcriptional gene silencing; has input Rab32) PMID:19619497; IDA (has input E2f1; part of miRNA-mediated post-transcriptional gene silencing) PMID:20671708; 2 more
- mir-276a (mir-276a stem loop): enables, IDA (has input tim; part of miRNA-mediated post-transcriptional gene silencing; has input NPFR; part of miRNA-mediated post-transcriptional gene silencing; has input Dop1R1) PMID:33337563
- mir-5 (mir-5 stem loop): enables, IDA (has input smo; part of miRNA-mediated post-transcriptional gene silencing) PMID:23085394
- bcd (bicoid): enables, IMP PMID:15882623
- mir-10404-2 (mir-10404-2 stem loop): enables, IDA (has input dap; part of miRNA-mediated post-transcriptional gene silencing) PMID:32179474
- mir-2b-1 (mir-2b-1 stem loop): enables, IDA (has input grim; part of miRNA-mediated post-transcriptional gene silencing; has input skl; part of miRNA-mediated post-transcriptional gene silencing; has input rpr) PMID:14691535; IDA (has input skl; part of miRNA-mediated post-transcriptional gene silencing; has input grim; part of miRNA-mediated post-transcriptional gene silencing) PMID:15723116; IDA (has input rpr; part of miRNA-mediated post-transcriptional gene silencing; has input grim; part of miRNA-mediated post-transcriptional gene silencing; has input skl) PMID:15989958
- mir-279 (mir-279 stem loop): enables, IDA (has input SP555; part of miRNA-mediated post-transcriptional gene silencing) PMID:15738385; IDA (has input Stat92E; part of miRNA-mediated post-transcriptional gene silencing) PMID:21857668; IDA (has input upd1; part of miRNA-mediated post-transcriptional gene silencing) PMID:22305007; IDA (has input p53; part of miRNA-mediated post-transcriptional gene silencing) PMID:25017064
- mir-9c (mir-9c stem loop): enables, IDA (has input pnt; part of miRNA-mediated post-transcriptional gene silencing) PMID:34074704
- mir-let7 (let-7): enables, IDA (has input ab; part of miRNA-mediated post-transcriptional gene silencing) PMID:15943864; IDA (has input Dp; part of miRNA-mediated post-transcriptional gene silencing) PMID:20671708
- mir-958 (mir-958 stem loop): enables, IDA (has input Lar; part of miRNA-mediated post-transcriptional gene silencing) PMID:23844193; IDA (has input Dif; part of miRNA-mediated post-transcriptional gene silencing; has input Tl; part of miRNA-mediated post-transcriptional gene silencing) PMID:27974298
- mir-8 (mir-8 stem loop): enables, IDA (has input wls; part of miRNA-mediated post-transcriptional gene silencing; has input pan; part of miRNA-mediated gene silencing by inhibition of translation; has input CG32767) PMID:18824696; IDA (has input Ser; part of miRNA-mediated gene silencing by inhibition of translation) PMID:21224847; IDA (has input Lar; part of miRNA-mediated post-transcriptional gene silencing; has input wg; part of miRNA-mediated post-transcriptional gene silencing) PMID:23844193; IDA (has input spi; part of miRNA-mediated post-transcriptional gene silencing) PMID:24139822; 3 more
- mir-124 (mir-124 stem loop): enables, IDA (has input Gli; part of miRNA-mediated post-transcriptional gene silencing) PMID:15738385; IDA (has input yrt; part of miRNA-mediated post-transcriptional gene silencing; has input Ama; part of miRNA-mediated post-transcriptional gene silencing; has input NTPase) PMID:22347817; IDA (has input ana; part of miRNA-mediated post-transcriptional gene silencing) PMID:22378639; IDA (has input tra; part of miRNA-mediated post-transcriptional gene silencing) PMID:23795292
- Mkrn1 (Makorin 1): enables, IDA (has input osk; part of positive regulation of oskar mRNA translation; part of anterior/posterior axis specification, embryo) PMID:31978041
- Dcr-2 (Dicer-2): enables, IDA (has input Tl; part of positive regulation of translation; part of positive regulation of Toll signaling pathway) PMID:26601278
- mir-14 (mir-14 stem loop): enables, IDA (has input EcR; part of miRNA-mediated post-transcriptional gene silencing) PMID:17761811; IDA (has input sug; part of miRNA-mediated post-transcriptional gene silencing) PMID:21159815; IDA (has input hh; part of miRNA-mediated post-transcriptional gene silencing) PMID:24931604
- mir-4 (mir-4 stem loop): enables, IDA (has input bap; part of miRNA-mediated post-transcriptional gene silencing) PMID:15723116; IDA (has input Tom; part of miRNA-mediated post-transcriptional gene silencing; has input E(spl)mdelta-HLH; part of miRNA-mediated post-transcriptional gene silencing; has input Brd) PMID:15833912
- heph (hephaestus): enables, IDA PMID:19131435
- Imp (IGF-II mRNA-binding protein): enables, IDA PMID:24656828; IBA
- bru1 (bruno 1): enables, TAS PMID:12414187; IDA PMID:12591598; IDA PMID:19393317; IDA (has input osk) PMID:25862242; 1 more
- mir-92a (mir-92a stem loop): enables, IDA (has input ttk; part of miRNA-mediated gene silencing by mRNA destabilization; has input CG12024; part of miRNA-mediated gene silencing by mRNA destabilization) PMID:19029310; IDA (has input sha; part of miRNA-mediated post-transcriptional gene silencing; has input ck; part of miRNA-mediated post-transcriptional gene silencing; has input frtz) PMID:23051640; IDA (has input Dg; part of miRNA-mediated post-transcriptional gene silencing) PMID:25232965; IDA (has input jigr1; part of miRNA-mediated post-transcriptional gene silencing) PMID:26000445; 1 more
- mir-287 (mir-287 stem loop): enables, IDA (has input CRMP; part of miRNA-mediated post-transcriptional gene silencing) PMID:15738385
- mir-317 (mir-317 stem loop): enables, IDA (has input Dif; part of miRNA-mediated post-transcriptional gene silencing) PMID:30708026
- stau (staufen): enables, IDA PMID:16835436; IDA PMID:9267024
- Rbfox1 (RNA-binding Fox protein 1): enables, IDA (has input pum; part of negative regulation of translation) PMID:26954550
- mir-6-3 (mir-6-3 stem loop): enables, IDA (has input skl; part of miRNA-mediated post-transcriptional gene silencing) PMID:15723116; IDA (has input rpr; part of miRNA-mediated post-transcriptional gene silencing; has input hid; part of miRNA-mediated post-transcriptional gene silencing; has input skl) PMID:15989958
- orb (oo18 RNA-binding protein): enables, IEA; IBA
- mir-79 (mir-79 stem loop): enables, IDA (has input bap; part of miRNA-mediated post-transcriptional gene silencing) PMID:15723116; IDA (has input E(spl)mgamma-HLH; part of miRNA-mediated post-transcriptional gene silencing; has input E(spl)malpha-BFM; part of miRNA-mediated post-transcriptional gene silencing; has input E(spl)m4-BFM) PMID:15833912; IDA (has input pnt; part of miRNA-mediated post-transcriptional gene silencing) PMID:34074704
- mir-2b-2 (mir-2b-2 stem loop): enables, IDA (has input grim; part of miRNA-mediated post-transcriptional gene silencing; has input skl; part of miRNA-mediated post-transcriptional gene silencing; has input rpr) PMID:14691535; IDA (has input skl; part of miRNA-mediated post-transcriptional gene silencing; has input grim; part of miRNA-mediated post-transcriptional gene silencing) PMID:15723116; IDA (has input rpr; part of miRNA-mediated post-transcriptional gene silencing; has input grim; part of miRNA-mediated post-transcriptional gene silencing; has input skl) PMID:15989958

Genes annotated directly: enables, IBA (13):
- Psi (P-element somatic inhibitor)
- bru2 (bruno 2)
- ssx (sister-of-Sex-lethal)
- shep (alan shepard)
- Hrb98DE (Heterogeneous nuclear ribonucleoprotein at 98DE)
- Hrb87F (Heterogeneous nuclear ribonucleoprotein at 87F)
- Lrpprc2 (Leucine-rich pentatricopeptide repeat containing 2)
- bol (boule)
- CG4612 (uncharacterized protein)
- CG9705 (uncharacterized protein)
- rig (rigor mortis)
- angel (angel)
- Fmr1 (Fragile X messenger ribonucleoprotein 1)

Further genes annotated to more specific terms (9):
fne, Rrp42, Rrp45, Rbp9, CG34354, trv, elav, Cpsf5, Cpsf160
